Organism: Homo sapiens
Source: Harmonizome dataset GO Biological Process Annotations 2025
Set type: biological process
Association: gene-biological process associations from curated gene annotations
Measurement: association by literature curation

Genes (61):
ABI1, ABI2, ABI3, ADGRL3, ASTN1, ASTN2, AUTS2, CDK5, CDK5R1, CDKL5, CELSR1, CEP85L, DCC, DCDC2, DCX, DDIT4, DISC1, DNAAF3, DNAAF4, DNER, ELP3, FGF13, FGFR1, GPM6A, KIAA0319,
KIAA0319L, LRP12, MAP1B, MARK1, MARK2, MDGA1, MEF2C, NAV1, NDNF, NEO1, NR4A2, NRCAM, NRP1, NTRK2, PAFAH1B1, PEX13, PHOX2B, POMGNT2, RAPGEF2, RELN, RIPK2, RNASE1, SDCCAG8, SEMA3A, SEMA3E,
SEPTIN14, SEPTIN4, SH3RF1, SOX1, SPOCK1, TRIM46, TUBB2A, TUBB2B, TUBGCP2, USP9X, VEGFA

Set: neuron migration
The characteristic movement of an immature neuron from germinal zones to specific positions where they will reside as they mature. (Gene Ontology, GO_0001764)
Link: http://amigo.geneontology.org/amigo/term/GO:0001764
